# adrenoleukodystrophy

Organism: Homo sapiens
Source: DISEASES (Jensen lab), knowledge channel; confidence from 1 to 5

A leukodystrophy that disrupts the breakdown of very-long-chain fatty acids resulting in progressive brain damage, failure of the adrenal glands and eventually death.

Genes annotated directly (1):
- ABCD1 (ATP binding cassette subfamily D member 1): confidence 5, MedlinePlus

Further genes annotated to more specific terms (1):
ACOX1

Identifier: DOID:10588
Synonyms: Addison disease and cerebral sclerosis; ALD; ALD (adrenoleukodystrophy); Bronze Schilder disease; diffuse sclerosis; Encephalitis periaxialis concentrica
Parent terms: is a X-linked recessive disease; is a leukodystrophy; is a Metabolic Brain Diseases, Inborn; is a X-Linked Intellectual Developmental Disorders; is a Adrenal Insufficiency; is a peroxisomal disease
Child terms with annotated genes: peroxisomal acyl-CoA oxidase deficiency (1)
